# Gustatory areas, layer 5

Organism: Mus musculus (genes given as human orthologs)
Source: Harmonizome dataset Allen Brain Atlas Adult Mouse Brain Tissue Gene Expression Profiles
Set type: tissue
Association: gene-tissue associations by differential expression of gene across tissues
Measurement: gene expression by in situ hybridization

High expression (557):
FBXO42 PSMD8 SMAP1 CHIT1 POLR2K WSB2 PDGFA LAMB3 ADD1 FAT3 PPFIA3 MRPL50 SOX18 RUFY4 MRPL38 VPS8 PCNX2 THY1 RAD18 OR10P1 BNIP3 FAT1 HGF TYROBP HAAO
METTL13 ACTG1 NEXN CIBAR1 RMND5B MIXL1 LMBRD1 GPATCH1 C10orf62 COMMD4 APOM RAB7A FYRD1 AP4S1 CLSPN SNX18 TAOK1 ACTN4 UTP25 SRR CELA2A LARP1 ZMAT5 ZFYVE27 PDC
KLK5 DISC1 GRPR C12orf71 TTC7A TNPO2 MEAF6 SIRPA JMJD4 SHPK SPPL2C HOXD13 INSIG2 NANOG BMP8A EPN2 SNRPB2 AGER KCNMB3 NPHP4 SEC63 SH3GL3 CTRB2 MYCT1 GSDMA
YAP1 ACO1 PAICS ACER1 FGL1 WDR12 BAG4 ZKSCAN8 ACVR1B YPEL3 LRRC57 ANAPC13 ARL8B EPB42 TRIM45 NFYB PRKCI ZNF410 MICAL1 BRAP UCHL5 DKKL1 B3GNT3 GBP5 DUSP29
ZFAND4 TBXA2R SLITRK5 CWC25 SAMD4B ALKBH8 FHL2 ZDHHC2 MTPN ZNHIT2 ANKRD33B AGA PADI1 ADAM10 SDK1 AP3S1 PCIF1 MYL4 CCDC175 MERTK EFHD2 RNASEH1 DDA1 OLFM1 POMK
TSPEAR TMEM255B MYOF FBXO27 RTN4 FAM110D FOXD2 CTNNA2 RCCD1 RTL1 STUB1 TPPP2 ALG6 NANOS2 VPS54 CLEC5A PRKAG1 COL20A1 IFNK LASP1 PRPH ZNF697 SIDT1 LRRIQ1 CHRND
TMEM221 ARMC8 ANKRA2 LKAAEAR1 ILF2 ST6GAL2 GPR162 ADCY2 TRMT61A SEL1L CCL21 MACROD2 LENG9 SCUBE1 SLC25A44 DUSP18 JAZF1 PCDHGB1 ERICH6 ENTPD5 ATP6V1G2 SSBP3 FUT1 CASK THOP1
RNF130 GCC2 TVP23B TRIM71 HACE1 KLF10 PSRC1 PIK3R5 FDXACB1 B4GALT6 ZNF366 VSTM2B OR1S1 MRPL37 BZW1 GIMAP8 CEP55 PKDREJ EIF2B4 DPPA5 ALDH3A1 MEX3A NPAT HSD17B14 POU5F1
RMND1 VPS35 PIP4K2A BRD7 TEX10 MED10 TNNC1 NAGK ZNF317 FBXO43 OR6F1 FER1L5 USP10 FANCG RIMBP2 KATNAL1 MMADHC SGTB SLC68A1 PLAUR RTN1 PRSS12 XRCC6 MCEE CASP7
TMEM95 TCAF1 DPCD HNRNPF ANKEF1 MAPK8IP2 KIAA1217 PRSS22 KDM7A ABI2 WNT11 SLC4A11 ST14 SPG11 DNASE2B SORBS2 MAT2B HOXB3 PCDHA6 AP5M1 RAB5A LPP POLR3C ACSL4 EHBP1
CCHCR1 MRPL58 OR7C1 RNF138 ODAPH KISS1 CCKBR QTMAN KCTD11 E2F7 FAM171B TRPM8 PPP4R2 MSH4 CCDC181 TM9SF3 GNB1 G2E3 SPZ1 SELENOT DNM1L CSNK2B BCL7C PCDHA13 ITPA
C11orf97 PTRH2 ARFGAP3 XTBD1 FGD2 KIAA1191 NDFIP2 KIAA0319 CDK6 SELENOK MYRIP RARS2 HILPDA HAPSTR1 MIP SAPCD2 RALA TMEM39B CYB5A POLR2E EIF2S1 C5orf52 RSPO2 PLIN1 UBE2Q1
ADCK1 ZNF32 ACKR2 BRSK2 ALKBH1 NFATC4 LINS1 PXMP2 CZIB DENND4A PPP1R3F PROKR1 CNR2 RAB12 ITGB3 RAP1GDS1 GARIN5A IRX6 TBC1D20 BNIP1 KCNT2 XKR7 ANKRD26 TRAPPC6B NEURL4
ATL1 PAOX CFAP276 KIF17 CIMAP1D CACNB4 EXTL1 SPRTN NAA16 SLC10A7 OR5A1 NDUFC2 KIFAP3 OR2T8 GIPR FGFR1OP2 SNX13 CNOT7 LYZL1 EXOSC6 RNASE6 TRIM14 MUC5B ATP6V1A PDZK1IP1
STX1A ECM1 CCNG2 ZNF394 TIMM8B CASP3 SLC25A13 CEP20 SLC30A4 CLIC5 MALSU1 DAB2IP CNOT1 ITGAD AKNAD1 CYRIB RPUSD1 SOX30 TMEM256 SPP2 C6orf141 FBXO6 SPIRE1 APBA2 PDIA5
TAF7L ZNF830 DIABLO CDH10 ECD P4HA1 YAE1 SATB2 FNTB SCN11A ATP6V0D1 SYNE4 MNX1 SLC17A5 ESPNL THRB MARCHF6 HTR2A EPHB6 OTC RIGI SPACA1 KRT77 B4GALT2 FBXO48
TMEM138 EXT2 OTUD6A ADORA2B PPP2R2C VPS13A SERPINB4 ST8SIA5 CCDC166 RLN1 FIRRM PPP1R35 CSRNP2 DUSP13B MBNL2 ZBED3 CAV2 SNRNP27 SDHA ZNF652 PSMD2 ALDH1B1 BACC1 AMHR2 EFTUD2
PAMR1 PHF24 MOB1A ATP2B2 PIGK CCNE1 BRIP1 TLX2 SLC1A1 ADAMTS8 CYTIP IL17RA C12orf56 PARP9 VOPP1 MYO18A YTHDC1 MIOS PIP5K1C PHACTR1 DKC1 CCDC9 MTERF4 MINDY2 LGI1
UNC13D IGF2BP2 BLZF1 RBP4 N4BP2L2 ABCE1 CLEC10A C1orf185 LSM14B NNMT C2orf69 LSM1 ASPG TOMM40 ADGRA2 TAX1BP1 FBXO45 DZIP3 CCNT1 FBXL3 TCF23 INTS7 RNF217 CPLX4 PRKCB
PDZRN4 FKBP8 TWIST1 ZNF777 FRAS1 SUGCT RAB6A STRBP IL17A NETO2 TMEM120B CRTC2 LACTB ANKRD13C CYCS PABPN1L NPEPL1 NEK7 OCRL DTX4 EFL1 YJU2 TUSC2 CLDN17 TRIM44
ARHGEF25 MMP16 CNEP1R1 MYO9B PRSS16 HOXB2 INIP KLHL41 RAP2A ABCC9 H2BC4 GTPBP3 PRR14 LIMCH1 GJB4 TSPAN5 DMC1 URB1 DRC5 TNR NOTCH4 GASK1A GTF2F2 ARHGAP25 PHF14
RNF224 SPIB LRRC66 ZNF469 UCP3 GCC1 PCSK9 ZNF236 CRNKL1 NEIL2 SUSD5 FBXO16 AGXT PRPF39 GNG10 TAF9 HS3ST2 MICU1 SYNPO2L SNCB STK32C GOLM2 PLXND1 RBKS SCYL3
XKR5 DPP3 NMT1 RNF151 DOK1 TMEM98 BBIP1

Low expression (665):
UBE2T C5orf46 SLC51A PREX2 SREBF1 PARVA C19orf38 STK36 C2 SLC13A3 TESPA1 PRKAG3 MCM8 FAM89B KIAA0040 IL17RB GLUL CALHM4 TRIM56 GPR156 SULT6B1 MROH7 FERMT3 PLA2G12A PIM3
ALDH9A1 ID3 CHPT1 SH3TC2 GPAT3 TOB2 ATP1A2 FCHSD2 KLRG2 ZCCHC7 RAB11A TIE1 DMP1 CRYGN JUN NUBPL TXNRD1 DERA MTM1 PARP10 ERAS WDR31 RNF170 SLC2A1 ACBD7
PKIG SECTM1 GJB5 MC3R MID1 DAAM2 B3GNT5 KCNN3 HYAL1 PELO GPC6 VWA5A NLRP3 UQCRFS1 AGTRAP NXNL2 ATAD5 TCF12 THUMPD1 CHAD PAFAH1B3 CDC42EP5 GCH1 S100A16 INAVA
UPK1B KIRREL2 SLC16A3 CNTFR AHCYL2 MMP7 BCAN JUNB MFSD2A DUSP2 PDE6B CCDC47 SMPD2 RPS15A LCT NDRG2 IRS2 GDPD4 UBQLNL PAPPA ANO6 DPYD ITGB1 PPP2R5D SERPING1
SRCAP FAN1 ABAT ORAI1 TMEM184B USP9X SLC38A4 ZSWIM5 PCDHGA6 SHROOM4 PBLD OR1J1 POU4F1 NPFF DPEP2 ADCYAP1R1 FRRS1 BICC1 ACRV1 PLEKHB2 PDLIM2 TRIP4 VIM MXRA8 GJA1
DOCK6 SERINC5 CBLIF KCTD8 MOGAT1 UBN2 TSC22D1 GFAP NME8 PTGDS PIGT TMX1 MAPK3 PAH GPR37L1 ATP11C CCDC146 GJB6 ALPK3 HCN4 ATP1A4 ID4 PARP12 TTC38 VEGFA
STPG4 TAFA4 CTRC OR1M1 NHERF2 FAM184A HSPB8 S100A3 DDX55 SGMS1 USP8 DIO1 RPL14 ODAD1 SNTB1 KRT13 TMBIM1 SPARC PNKP PRRX2 BLTP2 TTC4 GABARAP PIGN ERICH6B
TAF9B RASA1 SLC35A3 INKA1 C1QL2 QKI MFSD6L ACTR5 RGS3 RARRES2 GJA5 SAT1 ALDOC PDK4 PRDX1 EXOC3L2 CHD7 SHKBP1 ARHGAP12 CLDN10 TPCN2 TSPAN6 NOTCH3 ATP6V1C1 PACSIN2
ITGAX NR1H3 ARRDC1 STMND1 DNAH11 MARCHF8 PI4K2B PPP4C TMEM106C SCN7A NARS2 APPL2 RPL3L C1orf50 PRR18 ATP5PF CCL25 LAMP2 TDRD1 PPIE KCND3 SLC29A4 RNF13 MLC1 LRAT
MPI SPTSSB STAT3 KDM4C COL13A1 RPS17 GULP1 TBC1D9B TMUB1 LYZ ID1 PLA2G7 TANC1 ERMARD LRRC20 APOBEC3B HLA-DQA1 SKIDA1 TRPM3 PMP22 LTBP1 SFPQ PTTG1IP CYSRT1 HMGA1
TEX11 SLC39A12 YOD1 CREB3L1 ENPEP TPST1 CTNNAL1 SERPINB1 LMTK1 SLC11A2 MS4A7 ANXA4 DCN CMTM8 HIGD1A MASP2 UNC13C CLK1 MAGEA11 PRKN LGALS3BP TMEM80 ERVFRD-1 ZCRB1 FLNA
ERCC6L2 PBXIP1 ARHGAP36 AQP4 CWC15 MTHFD2 LEMD2 DEPDC1 TMPRSS11F CRLF2 BRF2 CFD SBNO2 MGMT TEKTL1 SIRT1 LPAR6 PROP1 AHNAK FZD1 ZNF598 HADH KCNK15 ZMIZ1 VCL
CARNS1 RAB9B RUNX1T1 ST6GALNAC3 TMEM14C SELENOP MRPS15 MTRR KNDC1 JAM2 UBXN2A CACNB2 IL31RA PNPLA3 MAGEL2 DNA2 RFT1 RBL2 LANCL1 IL1R2 ETV6 PADI2 CES4A B9D2 C2orf81
SWSAP1 ODAD4 DPYSL3 TOR4A PACS2 ATP1B2 TMEM176A SLC22A8 RHOA GSTP1 ITGB5 SIL1 FOS UNC5B CP ABHD11 DOCK11 RAMP2 OLIG1 PBRM1 BSG DCLK2 CLDN4 OR51E1 PKD2L1
WDR35 CYP2C18 BOLL BICRA CAMK2D DGAT1 TSPAN10 CAPRIN2 CLIC6 P2RX6 ODF2 MRAP2 HYLS1 PSMB11 LRIG1 IL27RA GSN SIX3 MIER1 DDX17 SMARCAL1 RUSF1 RBM27 SLC6A11 ISL1
SLC5A2 ERI2 MRPL10 SGCG IGF2 HNRNPH1 VSIG10 PIK3R3 ACSS2 SRGAP1 MUM1 GLI2 MMP15 STAT4 AFF1 PDIA6 KPNA4 EPYC CEPT1 VWCE OR6S1 ODF1 UBE3D XAB2 STX16
IGFBPL1 TMEM47 WBP2NL FNBP1 TIMP3 CLCN7 CREBL2 CAT MKI67 WNT2B USP6NL SERPINF1 PNOC NR4A2 COPG2 SMTN FSTL1 AKNA ATP13A5 CFAP107 PNMA8B VWC2L PALM2AKAP2 STK33 TEAD1
ARL2BP AKR1B10 MAOA SUFU MAST1 TRIM31 ADHFE1 PLPP2 GMPS DPYSL5 TREML2 FXYD4 ME2 ODF4 P3H2 SUV39H2 CD200 RRP1B NSD2 IQSEC1 MED18 LOC102723903 IZUMO3 PIGH APEH
KDM2B TMEM236 CDH3 DNAJC18 LILRB4 SMAD6 GPC5 SLC25A17 POMC FAM120B GNB3 TUBB3 DLX2 SYTL3 TAF15 SLC18A2 COL1A1 LYRM4 SRP19 PANK4 WDR5B TLR7 NKIRAS2 EFEMP2 SCAMP1
UBD CDK2 CDC7 HADHB MAP3K1 ODAM C2orf42 SORBS3 EEF2 ANKRD29 RANBP1 ZNF267 KIAA1328 RPS11 GPC4 NICN1 SNX4 GPX7 CYP2J2 CARS1 TSSK4 VAV1 AVP AADAT SUOX
FGFR1 CSRP1 AMACR REPS1 MARF1 SLC17A2 NDUFS8 ITGB7 MAP3K20 STON1 HLX C6orf136 PARP2 SLC7A6 DNAJC5G ANO2 AMY2B RAB39A CITED1 SHARPIN ADARB1 FZD8 PRLR SEMA4G MTERF3
FEM1B LUC7L2 SCRN2 NT5C3A TRIM28 ERLIN1 WDFY1 TSPAN2 ASCL1 LOC101928991 PIAS2 CERS2 SIK3 CD9 CACNA1C UCK2 SLC25A39 PTGES3L PHLDA1 RAPGEF3 C1orf52 KRT81 AMTN CRYBG1 NOTCH2
CD2AP LBH FGF4 EPHX1 FN1 TBC1D16 SPAG1 FAM228A LHX9 ELOVL6 NRSN2 PGLYRP1 STAMBPL1 ZFYVE26 CRYGS PIERCE2 MYLK ICE2 FABP12 GRAMD1A SMARCA5 SLC17A6 CEP85 SOX10 NDC1
UMPS GPX2 GSX2 BAIAP3 TNFSF13B UBE3A FBXO41 REC8 FGD1 TMEM87B ADAD2 SCRIB PHYKPL MYH13 USP40 RDH14 MSS51 INTS4 FYTTD1 RIC8B ACTN2 PCNX4 NINL ZBTB7B RNF212
SAP130 ZNF688 ARHGEF10 EEF1AKMT2 GABPB1 MFNG DNAJC5B RPL17 GADD45G UBE2J1 P2RX5 CLPB LYRM1 MED8 ITIH3 FAM162B GBGT1 DECR1 RANGAP1 RERE NHSL1 UBE2L3 PDXK PTGER1 CLASP2
MAP3K21 KLF2 ADAMTSL5 TSPAN8 DLK1 TPRA1 STARD4 PRSS27 TIMP2 CLASP1 ISYNA1 SLCO3A1 RING1 SLC9B1 UTF1 DCTN1 MOBP MOG DNMT1 SORD MIDEAS SCARA5 LAMA5 GPN3 ALDH1L1
APC2 DNAH7 NDN TLN1 PLA2R1 UQCRC1 NOL7 DNAAF9 CACUL1 RNASET2 SLC6A20 RGS5 ZFP30 CACNA1S FHL1
